Therapeutic Target Database, literature-reported target

Drugs by highest clinical status
Investigative: ISIS 6756; ISIS 6755; ISIS 6748; ISIS 6739

Function: S-adenosyl-L-methionine-dependent methyltransferase that specifically methylates the C(5) position of cytosine 4447 in 28S rRNA. May play a role in the regulation of the cell cycle and the increased nucleolar activity that is associated with the cell proliferation. Involved in ribosomal large subunit assembly.
EC number: EC 2.1.1.-
Class: mRNA target
Synonyms: Proliferation-associated nucleolar protein p120 (mRNA); Proliferating-cell nucleolar antigen p120 (mRNA); Probable 28S rRNA (cytosine(4447)-C(5))-methyltransferase (mRNA); Nucleolar protein 2 homolog (mRNA); Nucleolar protein 1 (mRNA); NSUN1 (mRNA); NOL1 (mRNA)
Gene: NOP2
Target: P120 messenger RNA (NOP2 mRNA)
